Organism: Mus musculus
Source: TFLink, small- and large-scale evidence

Targets (1391):
1700001K19Rik, 1810010H24Rik, 2310009B15Rik, 3830408C21Rik, 9430069I07Rik, A3galt2, A930003A15Rik, Aatk, AB124611, Abcc1, Abce1, Abcf2, Abhd12, Abi3, Abitram, Ablim1, Acad9, Acbd4, Ace, Aco2, Acot1, Acox3, Acsf2, Acsl3, Acss1,
Actl6b, Adam28, Adamts10, Adamts14, Adamts4, Adamtsl2, Adar, Adcy7, Adgre4, Adgrg1, Adgrg5, Adss1, Ago1, Agpat3, Agtpbp1, Ahcyl1, Aim2, Aimp1, Ak1, Ak6, Akap13, Akt1, Akt2, Alg8, Alkbh8,
Ambra1, Amz2, Anapc10, Anapc13, Anapc2, Angpt1, Angpt4, Ankdd1b, Ankle2, Ankrd22, Anks1, Anxa1, Aoah, Aoc1, Aox1, Aox4, Ap2b1, Ap2m1, Aplnr, Apoc2, Appl2, Aqp9, Aqr, Arap1, Arap3,
Arfgef2, Arhgap18, Arhgap22, Arhgap24, Arhgap25, Arhgap30, Arhgap4, Arhgdib, Arhgef10l, Arhgef2, Arhgef3, Arhgef37, Arid3b, Arl10, Arl6ip1, Armc10, Arnt, Arpp21, Arrb1, Asap1, Asb2, Asb3, Ash2l, Asic3, Asic4,
Asxl2, Atat1, Atg16l1, Atosb, Atp13a2, Atp13a3, Atp1a3, Atp1b1, Atp1b3, Atp2b4, Atp6v0a1, Atp6v0a2, Atp6v1b2, Atp6v1g2, Atp8a2, Atp8b4, Atxn7l1, Aup1, Aurka, Aurkaip1, Avpi1, AW554918, B3galt2, B3galt5, B4galnt4,
B9d2, Bace1, Bank1, Baz2a, Bbc3, Bche, Bcl3, Bcr, Bdp1, Bend7, Bet1, Bfsp2, Bhlhe41, Bloc1s5, Bltp1, Blvrb, Bmf, Bmx, Bnc2, Bnip3l, Brd10, Brd7, Brms1, Btbd17, Btla,
Btnl9, Bub1b, C3ar1, Calcrl, Calm4, Calm5, Calr, Camk2b, Capn3, Capn5, Capn7, Capns1, Capza2, Card6, Card9, Casp8ap2, Cass4, Cast, Cbfa2t2, Cbfa2t3, Cblc, Cby1, Ccdc12, Ccdc124, Ccdc14,
Ccdc181, Ccdc191, Ccdc86, Ccdc88b, Ccdc97, Ccdc9b, Ccl3, Ccl9, Ccm2, Ccnd3, Ccny, Cct4, Cd1d1, Cd200r1, Cd200r3, Cd200r4, Cd22, Cd244a, Cd28, Cd300c, Cd300c2, Cd300e, Cd300lb, Cd300ld3, Cd300lf,
Cd33, Cd40, Cd5, Cd53, Cd69, Cd82, Cd93, Cdadc1, Cdc123, Cdc42bpa, Cdc50a, Cdc73, Cdca5, Cdcp2, Cdk1, Cdk11b, Cdk2ap1, Cdk9, Cdv3, Ceacam1, Ceacam2, Cenpa, Cenpk, Cenpv, Cep63,
Cfap45, Cfap97d1, Cfc1, Cfh, Cfp, Chad, Chchd5, Chid1, Chpf, Chst11, Cibar2, Cilk1, Clasp2, Clec12a, Clec2d, Clec4a2, Clic1, Cln8, Clnk, Clptm1l, Cmah, Cmklr1, Cmpk2, Cmtm7, Cmtm8,
Cnbd2, Cnot1, Cnot6l, Cnr2, Cnrip1, Cntn2, Coa5, Col15a1, Col23a1, Commd8, Cope, Cops3, Coq10b, Coro1a, Cox16, Cox18, Cox19, Coxfa4, Cpa3, Cracr2a, Creb3, Creld1, Crisp3, Crlf3, Crot,
Crtc3, Csf1r, Csf2rb, Csf2rb2, Csf3r, Csrp1, Cstf2, Ctdspl, Cth, Ctla2a, Ctla2b, Ctse, Ctsg, Ctu2, Cul3, Cul4a, Cul7, Cwc25, Cx3cr1, Cxxc5, Cyb561, Cyp11a1, Cyp2d22, Cyp4f18, Cysltr2,
Cyth1, Cyth4, Dab2ip, Dapp1, Dazap1, Dcaf1, Dclre1c, Ddc, Ddx19a, Ddx19b, Ddx27, Ddx49, Ddx51, Ddx54, Def6, Dek, Dennd1b, Dennd4a, Dennd4b, Depdc1b, Depp1, Desi2, Dgkd, Dgki, Dgkz,
Dglucy, Dhrs11, Dhrs13, Dhrs3, Dhrs9, Dhx58, Dimt1, Dip2a, Dip2b, Disp2, Dll1, Dmpk, Dmwd, Dnaaf5, Dnah1, Dnai1, Dnaja1, Dnajb12, Dnajb5, Dnajb6, Dnajc1, Dnajc10, Dnase1l3, Dnm1, Dnttip1,
Dock10, Dock8, Dok2, Dok3, Dscam, Dtnb, Dtwd1, Duoxa1, Dus2, Dusp2, Dusp23, Dusp3, Dusp6, Dxo, Dzank1, E2f8, Ears2, Ebi3, Echdc3, Eef1g, Eef2k, Egfl7, Egr1, Ehd1, Eif2b1,
Eif4e3, Eif4ebp1, Elf2, Ell3, Elmo2, Eloc, Elovl5, Elp1, Emc3, Emc7, Emid1, Eml6, Endou, Endov, Eno1, Epb41l4b, Epg5, Epn1, Epor, Eprs1, Ercc2, Erg, Erg28, Eri2, Erich1,
Erich6, Erlec1, Erlin2, Erln, Esam, Ess2, Esyt2, Evi2b, Evi5, Exd2, Exoc3, Exoc3l, Exosc4, Eya1, Eya2, Ezr, F10, F13a1, F2r, F2rl3, Faf1, Fahd2a, Fam107b, Fam110a, Fam117a,
Fam124b, Fam131a, Fam151b, Fam222b, Fam227a, Fam236d, Fam32a, Fam53c, Fancc, Fancd2, Fastkd5, Fbp2, Fbxl13, Fbxl18, Fbxo31, Fbxo42, Fbxw2, Fbxw4, Fcgr1, Fcgr3, Fcho1, Fcrl1, Fdxr, Fech, Fermt3,
Fgd2, Fgr, Fkbp1a, Fli1, Flot1, Fndc11, Fntb, Fosl1, Fosl2, Foxa1, Foxm1, Foxred1, Foxred2, Frs3, Fry, Ftdc1, Furin, Fut7, Galnt7, Galnt9, Galntl5, Gan, Gbp11, Gcnt1, Gdap2,
Gfi1b, Ggt5, Gimap1, Ginm1, Glipr1, Glis2, Glis3, Glod4, Glud1, Gm10392, Gm10699, Gm13199, Gm14214, Gm14548, Gm15557, Gm16181, Gm17268, Gm20661, Gm20696, Gm28044, Gm42878, Gm43191, Gm5111, Gm5148, Gmfg,
Gna15, Gnas, Gne, Gngt2, Gnpda1, Gp1ba, Gp5, Gp9, Gpam, Gpatch3, Gpr12, Gpr141, Gpr55, Gpr84, Grin2c, Grn, Gse1, Gsn, Gtf2h3, Gtpbp10, Guf1, Gypc, H2-DMb2, H4c1, Hacd4,
Haus3, Haus5, Havcr2, Hbb-bh2, Hcls1, Hemgn, Hes1, Hes6, Heyl, Hhex, Hint3, Hip1r, Hk1, Hmga1, Hmgcll1, Hmgxb3, Hmgxb4, Hnf1b, Hnrnpf, Hoxa7, Hoxb4, Hpn, Hsd17b14, Hspb9, Hspbap1,
Hspd1, Hspe1, Htra2, Hycc1, Icam2, Ier3, Iffo1, Ifi47, Ifit1bl1, Ifitm7, Ifngr2, Ifrd2, Ift140, Ift52, Iftap, Igf1, Igf2r, Ighv11-2, Ighv14-2, Igkv1-135, Igll1, Il16, Il18rap, Il1r1, Il1rl1,
Il21r, Il6, Il6ra, Ilk, Impdh2, Inca1, Inf2, Inhba, Inpp1, Inpp4b, Ipo11, Iqgap2, Iqsec1, Irag2, Irf5, Isca1, Iscu, Itga2b, Itga4, Itga8, Itgal, Itgb2, Itgb5, Itm2b, Itpkb,
Jak1, Jaml, Jrkl, Kansl1l, Katnip, Kcne3, Kcnh2, Kdm1a, Kdm8, Khdrbs2, Kif1c, Kif3a, Kif7, Klf13, Klhl35, Klhl6, Klra5, Klrb1c, Klrd1, Kpna1, Kpnb1, Kri1, Kxd1, Lair1, Laptm5,
Lat, Lat2, Lax1, Lbp, Lcn9, Lgals1, Lgals2, Lhfpl2, Lhx3, Lias, Lig1, Limk1, Llph, Lman1, Lmbr1, Lmbrd1, Lonp1, Lonp2, Lratd2, Lrig2, Lrrc32, Lrrc66, Lrrc74b, Lrrc8b, Lrrfip1,
Lsm5, Lsm6, Lsmem1, Lss, Lst1, Luzp1, Ly6g5b, Lyrm1, Lyve1, M6pr, Mad1l1, Magoh, Magohb, Magt1, Maml1, Man1b1, Man2a2, Map2k6, Map3k8, Map4k2, Map7d2, Mapk14, Mapk1ip1, Mapk6, Mapkap1,
Mapkapk2, Mapkapk3, Mapkapk5, Mapre2, Mau2, Mbd3, Mbd6, Mbip, Mbnl1, Mcph1, Mcpt8, Mecr, Med27, Med6, Med7, Med9, Mef2c, Megf11, Megf9, Mei4, Mesd, Mettl14, Mfn2, Mfng, Mgat1,
Mgat4b, Mia2, Mia3, Micall2, Milr1, Misfa, Mlycd, Mmadhc, Mmd, Mmgt2, Mmp8, Mogat1, Morf4l1, Mov10, Mpo, Mrgpra6, Mrgpra9, Mrm2, Mrm3, Mroh8, Mrpl1, Mrpl14, Mrpl15, Mrpl2, Mrpl52,
Mrps28, Mrtfa, Ms4a3, Ms4a6b, Ms4a7, Msantd2, Msh3, Msh5, Msh6, Mttp, Mtus1, Mul1, Mxd4, Myadml2, Myl4, Myl9, Mylk3, Myo1f, Myo1g, Naa30, Nadk, Naip2, Napg, Napsa, Nat10,
Nat14, Nat8f1, Nbeal2, Nccrp1, Ncf2, Ncf4, Nck2, Nckap1, Nckap5, Ncoa4, Ncor2, Ndel1, Ndufa10, Ndufb3, Ndufb6, Ndufs3, Ndufs6, Nedd9, Neil1, Nek6, Nek9, Nelfa, Neurl3, Nfam1, Nfkb1,
Nfkbie, Nfkbil1, Nfx1, Niban3, Nipa2, Nipsnap3a, Nktr, Nlrc3, Nlrp1a, Nlrp1b, Nlrp3, Nlrx1, Noc4l, Nol4l, Nolc1, Nop58, Nphp1, Nras, Nrg1, Nrg4, Nrip1, Nsmaf, Nsmce2, Nt5dc3, Ntng2,
Ntpcr, Nucb1, Nudt1, Nup133, Nup153, Nup155, Nup214, Nwd1, Oacyl, Odad1, Odf2l, Odr4, Ogfrl1, Or2at4, Or2v2, Orc5, Orm3, Osbpl6, Ost4, Otud3, Otud6b, Ovca2, Oxr1, P2rx1, P2rx3,
P2ry14, P2ry6, Pabir1, Pacrgl, Pacsin2, Pafah2, Paip2, Palld, Pamr1, Papln, Paqr7, Pask, Patz1, Pcbd1, Pced1a, Pcid2, Pde4d, Pdlim2, Pecam1, Pelp1, Pex12, Pf4, Pfn1, Pgap3, Pgls,
Pglyrp2, Phactr1, Phactr4, Pheta1, Phf3, Phf5a, Phkg2, Phlpp1, Pi4kb, Picalm, Pigv, Pik3ap1, Pik3cd, Pik3cg, Pik3ip1, Pik3r6, Pinx1, Pkd1l2, Pkib, Pkp3, Pla2g15, Pla2g5, Pla2g6, Pla2r1, Plaa,
Plaur, Pld4, Plekha4, Plekha7, Plekhg5, Plscr2, Plvap, Plxnb2, Pole, Polm, Poln, Polr2g, Polr3f, Pomp, Pop4, Popdc2, Ppargc1a, Ppcs, Ppdpf, Ppfia1, Ppfibp2, Pphln1, Ppie, Ppig, Ppil4,
Ppm1f, Ppp1r16b, Ppp1r18, Ppp1r7, Ppp2r2d, Ppp2r5a, Ppp4r1, Ppp5c, Ppwd1, Ppy, Prkab1, Prkacb, Prkag1, Prkag2, Prkar1a, Prkar1b, Prkcb, Prkcz, Prkd2, Prkrip1, Prmt5, Prr13, Prr14, Prrt1, Prss16,
Prss57, Prx, Psma6, Psmb2, Pstpip1, Ptafr, Ptger4, Ptges, Ptgs1, Ptp4a1, Ptpn11, Ptpn12, Ptpn7, Ptprj, Pttg1ip, Pygl, Qtrt2, Rab21, Rab23, Rab43, Rab8a, Rabep2, Rabepk, Rabgef1, Rabl2,
Rac2, Rad17, Rag1, Rag2, Rai1, Ralgds, Rap2c, Rapgef3, Rapsn, Rarg, Rasa4, Rasal1, Rasgef1a, Rasgrp2, Rasgrp3, Rassf2, Rassf4, Rassf5, Rbm42, Rbp2, Rbpms, Rc3h1, Rcan1, Rcbtb2, Rce1,
Rchy1, Rcn1, Recql5, Relch, Relt, Reps1, Rexo5, Rffl, Rgs10, Rgs14, Rgs18, Rgsl1, Rheb, Rhobtb1, Rhoh, Rimklb, Rin3, Ripor1, Rlf, Rmdn3, Rnase6, Rnasek, Rnf139, Rnf166, Rnf227,
Rnf24, Rnf38, Rnpep, Robo3, Rpgrip1, Rpl9, Rps10, Rps6ka1, Rps6kb2, Rptor, Rrm1, Rrp1, Rrp1b, Rsad2, Rtf2, Runx3, S100a2, S100a3, S100a4, S1pr3, Samsn1, Sap30bp, Sapcd1, Sardh, Sart3,
Sbno2, Scamp4, Scand1, Scarb2, Scfd2, Scimp, Scn1b, Scrn1, Sde2, Sec14l2, Sec24a, Secisbp2, Selenoo, Selplg, Sema4a, Sema4b, Sema4d, Senp1, Senp2, Senp5, Serpinb10, Serpinb11, Serpinb12, Serpinb3a, Serpinf1,
Sfr1, Sgms1, Sgsm1, Sh2b2, Sh2d1b1, Sh2d3c, Sh3bgrl3, Sh3bp2, Sh3kbp1, Shank1, Shb, Shisa4, Shld2, Sidt2, Siglece, Sike1, Sipa1l3, Ski, Skic8, Sla, Sla2, Slc11a1, Slc15a3, Slc16a14, Slc17a9,
Slc18a1, Slc23a2, Slc25a16, Slc25a20, Slc25a29, Slc26a11, Slc26a9, Slc28a2, Slc29a1, Slc2a6, Slc31a2, Slc34a3, Slc35a1, Slc35c1, Slc35e1, Slc35f5, Slc35h1, Slc37a3, Slc38a10, Slc38a6, Slc39a13, Slc41a3, Slc45a4, Slc49a3, Slc66a3,
Slc6a12, Slc7a1, Slfn14, Slitrk2, Slk, Slx4, Smad3, Smad4, Smcr8, Smim12, Smim14, Smim3, Smim35, Smim41, Smndc1, Smpd1, Smtn, Smu1, Snapc5, Sned1, Snrpc, Snx15, Snx25, Snx29, Socs4,
Sorbs1, Spata2, Spef2, Spem2, Spi1, Spmip2, Spns2, Spns3, Spo11, Spp1, Sppl2c, Spsb4, Spta1, Spty2d1, Sqor, Srpra, Srsf9, Ss18l2, Ssna1, Sspo, St6gal1, St6galnac3, St6galnac6, St7, Stab1,
Stag1, Stam, Stard10, Stau1, Steap3, Stn1, Strn4, Styk1, Sucnr1, Sugp1, Sumf1, Supv3l1, Surf6, Syngr1, Synj2, Synpo, Sypl1, Tac4, Taf1a, Taf3, Taf9, Tagap, Tal1, Tanc1, Tanc2,
Taok3, Tarm1, Tatdn2, Tax1bp1, Tbc1d1, Tbc1d8, Tbc1d9b, Tbce, Tbcel, Tbck, Tbkbp1, Tbl3, Tbp, Tbrg4, Tbxas1, Tcf3, Tcirg1, Tdp2, Tdrd9, Tec, Tef, Tent5a, Terf2, Tespa1, Tfap4,
Tfeb, Tfr2, Tfrc, Tgfbr3, Tgfbrap1, Tha1, Thoc3, Thumpd1, Ticam2, Timm17a, Timm44, Tinagl1, Tjp3, Tle2, Tle3, Tle6, Tln1, Tlnrd1, Tlr4, Tlr5, Tm7sf2, Tmem119, Tmem123, Tmem131l, Tmem132b,
Tmem135, Tmem144, Tmem147, Tmem150b, Tmem184c, Tmem198, Tmem207, Tmem214, Tmem219, Tmem229b, Tmem273, Tmem39a, Tmem86b, Tnfrsf13c, Tnfrsf14, Tnfrsf9, Tnfsf12, Tnfsf13b, Tnfsf14, Tnfsf8, Tnfsfm13, Tnip3, Tnk2, Tnni1, Tnni2,
Tns1, Togaram2, Tom1l2, Tomm6, Top3a, Tpd52, Tph2, Tpi1, Tpp2, Tpr, Trabd, Traf1, Traf3ip2, Traf3ip3, Trap1, Trbv1, Trbv31, Trdmt1, Trem1, Treml2, Trf, Trim16, Trim28, Trmt10a, Trmt5,
Trmt61a, Trpm2, Trpv2, Trub1, Tsn, Tspan32, Tsr2, Ttbk1, Ttc13, Ttc34, Ttc39b, Ttc9, Ttf1, Ttll5, Tubgcp6, Tusc1, Txlnb, Tyrobp, Tysnd1, Uba7, Ube2e2, Ube2o, Ube4a, Ubfd1, Ublcp1,
Ubox5, Ubr1, Ubr4, Ubxn11, Uchl5, Ucp2, Ugt1a6a, Ugt1a6b, Ulk3, Unc119, Unc13a, Unc13d, Unc50, Unc93b1, Unkl, Usf1, Usp19, Usp22, Usp3, Usp5, Usp53, Vars1, Vgll4, Vhl, Vpreb1b,
Vps37b, Vps4a, Vps51, Vps72, Vps8, Vsir, Vwa3b, Wapl, Washc5, Wbp2, Wdhd1, Wdr45b, Wdr5, Wdr74, Wdr75, Wdsub1, Wfdc3, Whr1, Wipf1, Wnt3, Wnt6, Wsb2, Xirp1, Xrcc2, Xrcc6,
Zbed4, Zbp1, Zbtb17, Zbtb2, Zbtb5, Zcrb1, Zdhhc18, Zdhhc19, Zdhhc4, Zeb2, Zer1, Zfand2a, Zfp1, Zfp141, Zfp207, Zfp385c, Zfp426, Zfp54, Zfp568, Zfp597, Zfp622, Zfp623, Zfp652, Zfp658, Zfp661,
Zfp683, Zfp69, Zfp740, Zfp787, Zfp953, Zfpl1, Zhx3, Zkscan17, Zmiz1, Zmynd10, Zmynd12, Zng1, Znhit6, Zp1, Zwint, Zyx

Transcription factor: Lyl1 (lymphoblastomic leukemia 1)
